regulation of non-motile cilium assembly (GO:1902855)
Caenorhabditis elegans, WormEnrichr library Coexpression Predicted GO Biological Process 2018

Set type: genes predicted for the term from their co-expression with genes already linked to it

Genes (200):
aat-3, abch-1, acy-1, aex-3, apl-1, aptf-1, aqp-2, arl-3, asd-2, ast-1, atf-2, atgp-1, B0198.3, B0205.4, bbs-1, bbs-2, bbs-8, bro-1, bug-1, bus-18, C56G2.4, calf-1, cav-2, ccb-1, ccep-290,
cdh-3, ceh-20, ceh-22, ceh-31, ceh-34, ceh-48, ceh-6, ces-1, che-11, che-12, che-13, che-2, che-3, cka-2, ckk-1, clhm-1, cmk-1, col-121, col-76, cpna-5, cwn-1, cwn-2, daf-10, daf-19, dep-1,
dlg-1, dma-1, dsh-1, dyf-1, dyf-18, dyf-19, dyf-2, dyf-6, efn-2, egl-30, egl-38, egl-46, elt-6, exc-5, exc-7, F10E7.9, F14B4.1, F26E4.3, F47G4.4, fax-1, fmi-1, frm-2, ftt-2, gar-3, gcy-8,
gid-2, gldi-7, grdn-1, hbl-1, his-41, hlb-1, hlh-13, hlh-6, hst-3.2, ift-139, ift-20, ift-74, ift-81, ifta-2, ikb-1, inpp-1, jac-1, jbts-14, jkk-1, jmjd-3.1, jnk-1, K07C11.10, kal-1, klc-2, lad-2,
ldb-1, lgc-20, lgc-27, lgc-39, lgc-4, lim-4, lim-7, lin-11, lin-17, lin-59, lrch-1, M03C11.1, mab-20, mab-21, madd-2, madd-4, magi-1, mapk-15, marc-4, mig-10, mks-3, mks-5, mksr-1, mksr-2, mps-2,
nab-1, nphp-1, nsy-4, osm-12, osm-5, osm-6, pac-1, pag-3, pha-2, pha-4, plx-2, pmk-2, pmk-3, pros-1, ptp-3, rab-28, rgs-1, rhgf-2, ric-19, ric-3, rrc-1, sad-1, sdn-1, sem-4, sfrp-1,
sgn-1, shn-1, slo-1, smp-1, snf-1, sol-1, spc-1, stn-1, strm-1, sup-12, sup-37, syd-1, syd-2, syg-1, syg-2, sym-2, tbx-2, tmem-231, toca-1, twf-2, twk-11, twk-31, twk-35, uig-1, unc-115,
unc-129, unc-14, unc-2, unc-3, unc-30, unc-36, unc-38, unc-41, unc-42, unc-44, unc-5, unc-53, unc-6, unc-70, unc-73, unc-83, unc-86, vab-3, vab-9, xbx-1, Y67D8C.9, zag-1, zfh-2, zfp-1, ZK792.7
